protein localization to pericentriolar material
Homo sapiens, Gene Ontology annotations

A process in which a protein is transported to, or maintained in, a location within a pericentriolar material.

Identifier: GO:1905793
Synonyms: protein localisation in pericentriolar material; protein localisation to pericentriolar material; protein localization in pericentriolar material
Parent terms: is a protein localization to centrosome
Aspect: biological process
Evidence codes: IMP mutant phenotype

Genes annotated directly (2):
- GOLGB1 (golgin B1): involved in, IMP (has input DYNC2I2; has input DYNC2I1) PMID:25205765
- NUDCD3 (NudC domain containing 3): involved in, IMP (has input DYNC2I2) PMID:25205765
